Disease: autosomal dominant intellectual developmental disorder type FRA12A
Species: Xenopus tropicalis
Database: Alliance of Genome Resources disease annotations
Description: An autosomal dominant intellectual developmental disorder that has material basis in heterozygous expanded CGG repeat in the 5-prime untranslated region of the DIP2B gene on chromosome 12q13.
Identifier: DOID:0061049
Synonyms: intellectual disability, FRA12A type; mental retardation, FRA12A type
Parent terms: is a autosomal dominant intellectual developmental disorder; is a chromosomal disease
Evidence codes: IEA electronic annotation

Associated genes (1):
- dip2b (disco interacting protein 2 homolog B): implicated via orthology, IEA based on DIP2B (Hsa)
